# CENPT (centromere protein T)

Organism: Homo sapiens
Source: ChEA3 tissue library, liver
Content: genes co-expressed with the factor in samples of this tissue

Co-expressed genes (300):
ATG4B, WASH6P, STXBP2, AP1G2, EGFL8, WASH3P, FAM156B, WASH2P, FAM193B, OTUD5, RHOT2, USP20, PRSS50, DDX51, TAF1C, METTL22, SPG7, AKAP8L, PTOV1, BRICD5, CDK5RAP3, PABPN1, R3HDM4, WASH7P, AKAP17A,
ANKZF1, ZGLP1, FHIP2B, PRR14, OFD1, ACAP3, CH17-258A22.4, TSPYL2, WASHC1, MAPK8IP3, C20orf96, CXXC1, TBC1D3L, CCNL2, CPT1B, CHKB-CPT1B, TCF25, FO538757.1, SEMA4D, ZNF692, ZNF276, TMEM185A, CDRT4, PRKRIP1, YJU2B,
ANKS3, SGSM3, TSNAXIP1, OSBPL2, TOP3B, NPIPA1, NXF1, PABIR2, SRRT, LUC7L, ZSCAN4, ZNF211, CRELD1, MUTYH, EME2, CXCR5, MAGED4B, RBM6, CIDECP1, PLA2G4B, GDI1, TBC1D3K, LAT, BEX4, ARHGAP6,
IFRD1, GOLGA8A, PIDD1, RIPOR2, STX1A, TRMT1, ARMCX6, AGER, CNKSR1, CHKB, TUBGCP6, ZACN, CDK11A, PTPN18, CNTD1, MIGA2, BEX3, INTS11, TMEM259, TAFAZZIN, STK26, ABCA7, PYCR2, UPK3BL1, TSPAN18,
NSUN5P2, AHSA2P, AP000580.1, GLA, NUTF2, INPP5K, GGA1, SKIC2, AC093838.4, GGA3, INKA2, GOLGA8B, CEMP1, IST1, TRAPPC1, GOLGA6L4, MYL5, LMBR1L, PI4KAP2, AFG3L1P, NRDC, CCT6A3P, PRSS30P, ANO9, ANAPC4,
KCND1, TRIP10, RAB24, DEF8, UPF3A, SERF2, MMD, CYB5R1, DDX11L2, YPEL5, TMSB4X, CEACAM19, EPS15L1, EBF4, GAS2L1P2, YPEL3, SNRNP70, CTC-359D24.3, PCP2, RP11-75L1.2, CDKN2D, GCNA, YWHAZ, GRIPAP1, TBC1D25,
PPT2, HDAC10, PPP2R3B, SUPT5H, NPIPB3, GBA2, TMEM50B, TRAPPC2, PPP1R14A, CTSA, DOC2GP, ZNF251, DUSP22, RAB4B, SLA2, MOGS, NPRL3, ZNF432, FERMT3, OSBPL7, SRC, CSNK1D, PRSS46P, CNPY3, H3-3A,
WDR45, SNRPN, NPEPL1, AC004985.12, WDR6, CLASRP, SEPTIN7, TMEM91, OSGEP, UNK, PRMT2, KIAA0513, MAEA, THAP11, XXBAC-BCX105D18.9, PI4KAP1, ACADVL, MINK1, PLEKHA8P1, PHF1, AFAP1L2, SMOX, EGF, CCL5, PSME3IP1,
GP1BB, PRRT2, PCED1B, NSUN5P1, ARPC1B, ZDHHC7, CCT6A2P, DPH7, MAN2C1, MTFR1L, ZFAND2B, COL4A5, MIR1199, UXS1, ZNF335, VPS16, RSPH14, CAMTA1, ARHGDIB, PIP4K2A, DYNLRB1, CHKA, SPOUT1, GGTLC3, AL513523.1,
AL513523.2, BIN2, TTLL3, MAP1LC3B, CARD19, HACD4, TUBG2, PKDCC, KAT2A, DDX56, P2RY11, APOOP4, IGF2BP2, SH3GLB2, DMAP1, SYTL1, SDR39U1, CATSPER1, NAT9, FCHSD1, LGALSL, MARCHF2, KCTD13, KLHDC4, SLC12A4,
RP11-34P13.15, STK38, SH2B1, MOB2, ANKDD1B, WRAP73, RILPL1, TIA1, SRSF6, ZNF558, KLHL17, MYRFL, RGL3, STX16, UBXN11, CENATAC, TMEM40, CTTN, TNNC2, CYTH2, LY6G5C, TDRP, ITGB1BP1, PTGES3L-AARSD1, UIMC1,
PLXNA3, TRBV5-4, ISCU, LZTR1, CATSPERH, CALM3, LSMEM1, GNB3, MSTO1, ITM2A, COL4A6, MUS81, ATAT1, GP9, FASTK, CASP9, CMTM5, MAGED2, ZNF600, PSTPIP2, TBC1D29P, PRUNE1, MPIG6B, ZNF76, MAX
